# muscle cell differentiation (GO:0042692)

Organism: Drosophila melanogaster
Source: FlyEnrichr library GO Biological Process GeneRIF
Set type: genes linked to the term through PubMed papers that mention both

Genes (13):
- ave (aveugle)
- Pkn (Protein kinase N)
- Dscam1 (Down syndrome cell adhesion molecule 1)
- ewg (erect wing)
- myo (myoglianin)
- knon (knotted onions)
- Notum (notum)
- wg (wingless)
- sd (scalloped)
- cnk (connector enhancer of ksr)
- vg (vestigial)
- CycE (Cyclin E)
- Rok (Rho kinase)
